hereditary spastic paraplegia 43
Danio rerio, Alliance of Genome Resources disease annotations

A hereditary spastic paraplegia that has material basis in mutation in the C19ORF12 gene on chromosome 19q12.

Identifier: DOID:0110795
Synonyms: autosomal recessive spastic paraplegia 43; autosomal recessive spastic paraplegia type 43; SPG43
Parent terms: is a autosomal recessive disease; is a hereditary spastic paraplegia
Evidence codes: IEA electronic annotation

Associated genes (4):
- si:ch211-260e23.7 (si:ch211-260e23.7): implicated via orthology, IEA based on C19orf12 (Hsa)
- si:ch211-260e23.8 (si:ch211-260e23.8): implicated via orthology, IEA based on C19orf12 (Hsa)
- zgc:101715 (zgc:101715): implicated via orthology, IEA based on C19orf12 (Hsa)
- zgc:112052 (zgc:112052): implicated via orthology, IEA based on C19orf12 (Hsa)
